# GPD1

Organism: Homo sapiens
Source: miEAA, miRTarBase mature

microRNAs (13):
hsa-miR-3157-3p, hsa-miR-361-3p, hsa-miR-6752-3p, hsa-miR-6744-3p, hsa-miR-18a-3p, hsa-miR-6793-3p, hsa-miR-103a-3p, hsa-miR-515-5p, hsa-miR-5088-3p, hsa-miR-519e-5p, hsa-miR-18b-3p, hsa-miR-3162-3p, hsa-miR-4757-5p
